Organism: Sus scrofa
Source: Gene Ontology annotations
Aspect: biological process
Evidence codes: IBA biological aspect of ancestor; IEA electronic annotation; ISS sequence or structural similarity

Genes annotated directly (7):
- ACTN3 (actinin alpha 3): involved in, IEA
- FRMD4B (FERM domain containing 4B): involved in, IEA
- MYF5 (myogenic factor 5): involved in, IBA
- MYF6 (myogenic factor 6): involved in, IBA
- MYOD1 (myogenic differentiation 1): involved in, IBA
- MYOG (myogenin): involved in, IBA; IEA; ISS
- SHOX2 (SHOX homeobox 2): involved in, IEA

GO term: positive regulation of skeletal muscle fiber development
Any process that activates, maintains or increases the rate of skeletal muscle fiber development. Muscle fibers are formed by the maturation of myotubes. They can be classed as slow, intermediate/fast or fast.
Identifier: GO:0048743
Synonyms: positive regulation of skeletal muscle fibre development; positive regulation of skeletal myofiber development; positive regulation of skeletal myofibre development; up regulation of skeletal muscle fiber development; up-regulation of skeletal muscle fiber development; upregulation of skeletal muscle fiber development
Parent terms: is a positive regulation of cell development; is a positive regulation of skeletal muscle tissue development; is a regulation of skeletal muscle fiber development; is a positive regulation of striated muscle cell differentiation
Regulates: positively regulates skeletal muscle fiber development
